TG(18:1(9Z)/20:4(5Z,8Z,11Z,14Z)/18:3(6Z,9Z,12Z))
Homo sapiens, Harmonizome dataset HMDB Metabolites of Enzymes

Link: http://www.hmdb.ca/metabolites/HMDB50087
Set type: metabolite
Association: protein-metabolite associations by manual literature curation
Measurement: association by literature curation

Genes (34):
LIPE, PNLIPRP1, CEL, SLC27A1, CETP, PNPLA4, MGLL, LIPF, APOC3, MOGAT1, DGAT2, MOGAT3, APOA4, CPT2, APOB, P4HB, LIPC, CES1, APOE, DGAT1, APOA1, MOGAT2, CD36, PNPLA3, CPT1A,
MTTP, LIPG, APOA5, PNLIPRP2, PNLIP, LPL, PLB1, CPT1B, LIPA
